Organism: Macaca mulatta
Source: Gene Ontology annotations
Aspect: biological process
Evidence codes: IBA biological aspect of ancestor; IEA electronic annotation

Genes annotated directly: involved in, IEA (4):
- CBX5 (chromobox 5)
- EHMT2 (euchromatic histone lysine methyltransferase 2)
- NCAPD2 (non-SMC condensin I complex subunit D2)
- NCAPH2 (non-SMC condensin II complex subunit H2)

Genes annotated directly: involved in, IBA (6):
H1-3 H1-5 H1-6 H1-7 H1-8 KMT5A

Genes annotated directly: involved in, IBA; IEA (5):
H1-0, H1-1, H1-10, H1-2, H1-4

Further genes annotated to more specific terms (15):
NCAPH GPER1 SMC4 TTN SMC2 AKAP8L NCAPG PHF13 NCAPD3 NUSAP1 AKAP8 DFFB TOP2A NCAPG2 ERN2

GO term: chromosome condensation
The progressive compaction of dispersed interphase chromatin into threadlike chromosomes prior to mitotic or meiotic nuclear division, or during apoptosis, in eukaryotic cells.
Identifier: GO:0030261
Synonyms: eukaryotic chromosome condensation; nuclear chromosome condensation
Parent terms: is a chromosome organization
Child terms with annotated genes: mitotic chromosome condensation (12); meiotic chromosome condensation (3); apoptotic chromosome condensation (4)
